Organism: Macaca mulatta
Source: Gene Ontology annotations
Aspect: cellular component
Evidence codes: IBA biological aspect of ancestor; IEA electronic annotation

Genes annotated directly (5):
- CLTC (clathrin heavy chain): is active in, IBA
- CLTCL1 (clathrin heavy chain like 1): is active in, IBA
- INPP5F (inositol polyphosphate-5-phosphatase F): is active in, IBA | located in, IEA
- MYO1E (myosin IE): colocalizes with, IEA
- MYO6 (myosin VI): colocalizes with, IEA

Genes annotated directly: located in, IEA (7):
RAB35 CTLA4 SFTPA1 LOC701715 F7EYA0 CEMIP LMBRD1

Further genes annotated to more specific terms (14):
- AP2B1 (adaptor related protein complex 2 subunit beta 1)
- SYT2 (synaptotagmin 2)
- AP2M1 (adaptor related protein complex 2 subunit mu 1)
- EPS15 (epidermal growth factor receptor pathway substrate 15)
- AP2S1 (adaptor related protein complex 2 subunit sigma 1)
- AREG (amphiregulin)
- SYT1 (synaptotagmin 1)
- AP2A1 (adaptor related protein complex 2 subunit alpha 1)
- AP2A2 (adaptor related protein complex 2 subunit alpha 2)
- SLC18A3 (solute carrier family 18 member A3)
- HBEGF (heparin binding EGF like growth factor)
- TYRP1 (tyrosinase related protein 1)
- TBC1D5 (TBC1 domain family member 5)
- STON2 (stonin 2)

GO term: clathrin-coated endocytic vesicle
A clathrin-coated, membrane-bounded intracellular vesicle formed by invagination of the plasma membrane around an extracellular substance.
Identifier: GO:0045334
Parent terms: is a clathrin-coated vesicle; is a endocytic vesicle
Child terms with annotated genes: clathrin-coated endocytic vesicle membrane (14)
